TG(24:0/18:2(9Z,12Z)/20:2n6)
Homo sapiens, Harmonizome dataset HMDB Metabolites of Enzymes

Link: http://www.hmdb.ca/metabolites/HMDB47376
Set type: metabolite
Association: protein-metabolite associations by manual literature curation
Measurement: association by literature curation

Genes (34):
- APOA1 (apolipoprotein A1)
- APOA4 (apolipoprotein A4)
- APOA5 (apolipoprotein A5)
- APOB (apolipoprotein B)
- APOC3 (apolipoprotein C3)
- APOE (apolipoprotein E)
- CD36 (CD36 molecule (CD36 blood group))
- CEL (carboxyl ester lipase)
- CES1 (carboxylesterase 1)
- CETP (cholesteryl ester transfer protein)
- CPT1A (carnitine palmitoyltransferase 1A)
- CPT1B (carnitine palmitoyltransferase 1B)
- CPT2 (carnitine palmitoyltransferase 2)
- DGAT1 (diacylglycerol O-acyltransferase 1)
- DGAT2 (diacylglycerol O-acyltransferase 2)
- LIPA (lipase A, lysosomal acid type)
- LIPC (lipase C, hepatic type)
- LIPE (lipase E, hormone sensitive type)
- LIPF (lipase F, gastric type)
- LIPG (lipase G, endothelial type)
- LPL (lipoprotein lipase)
- MGLL (monoglyceride lipase)
- MOGAT1 (monoacylglycerol O-acyltransferase 1)
- MOGAT2 (monoacylglycerol O-acyltransferase 2)
- MOGAT3 (monoacylglycerol O-acyltransferase 3)
- MTTP (microsomal triglyceride transfer protein)
- P4HB (prolyl 4-hydroxylase subunit beta)
- PLB1 (phospholipase B1)
- PNLIP (pancreatic lipase)
- PNLIPRP1 (pancreatic lipase related protein 1)
- PNLIPRP2 (pancreatic lipase related protein 2 (gene/pseudogene))
- PNPLA3 (patatin like domain 3, 1-acylglycerol-3-phosphate O-acyltransferase)
- PNPLA4 (patatin like domain 4, phospholipase and triacylglycerol lipase)
- SLC27A1 (solute carrier family 27 member 1)
